Therapeutic Target Database, literature-reported target

Drugs by highest clinical status
Investigative: EC18 (blocker (channel blocker))

Function: Contributes to the native pacemaker currents in heart (If) that regulate the rhythm of heart beat. May contribute to the native pacemaker currents in neurons (Ih). May mediate responses to sour stimuli. Hyperpolarization-activated ion channel with very slow activation and inactivation exhibiting weak selectivity for potassium over sodium ions.
Class: Voltage-gated ion channel
Synonyms: Potassium/sodium hyperpolarization-activated cyclic nucleotide-gated channel 4
Gene: HCN4
Target: Hyperpolarization cyclic nucleotide-gated channel 4 (HCN4)
